Relations of Homo sapiens PTPRCAP in curated interaction databases, through Pathway Commons

PTPRCAP interacts with CMTM6 (BioGRID) [PMID 33961781]; DCDC2 (IntAct/BioGRID) [PMID 32296183]; EEF1A1 (IntAct/BioGRID/HPRD) [PMID 16169070]; FN1 (BioGRID) [PMID 19738201]; GOSR1 (BioGRID) [PMID 33961781]; LCK (BioGRID) [PMID 7499298]; MAX (BIND) [PMID 12808131]; MYO1C (IntAct/BioGRID) [PMID 28330616]; ODR4 (BioGRID) [PMID 33961781]; OSBPL8 (BioGRID) [PMID 33961781]; PGRMC1 (BioGRID) [PMID 33961781]; PTPRC (BioGRID/HPRD) [PMID 7499298, 8537410]; STX10 (BioGRID) [PMID 33961781]; STX5 (BioGRID) [PMID 33961781]; TAF1 (BIND) [PMID 12808131]; TPM4 (IntAct/BioGRID) [PMID 28330616]; TSC22D1 (IntAct) [PMID 34681573]; UFSP2 (BioGRID) [PMID 33961781].